xeroderma pigmentosum group G
Xenopus tropicalis, Alliance of Genome Resources disease annotations

A xeroderma pigmentosum that has material basis in homozygous or compound heterozygous mutation in the ERCC5 gene on chromosome 13q33.

Identifier: DOID:0110849
Synonyms: xeroderma pigmentosum, complementation group G; XP7; XPG; XPGC; XP, group G
Parent terms: is a xeroderma pigmentosum
Evidence codes: IEA electronic annotation

Associated genes (1):
- ercc5 (excision repair cross-complementation group 5): implicated via orthology, IEA based on ERCC5 (Hsa), Ercc5 (Mmu)
